Set: peptide secretion
Species: Homo sapiens
Database: Harmonizome dataset GO Biological Process Annotations 2015
Description: The controlled release of a peptide from a cell or a tissue. (Gene Ontology, GO_0002790)
Link: http://amigo.geneontology.org/amigo/term/GO:0002790
Set type: biological process

Genes (58):
HNF1B, LEP, ABCA1, PDX1, SMPD3, FFAR1, MYO5A, RAB11FIP2, NEUROD1, RAB11B, FKBP1B, ILDR2, TRPV4, RAPGEF4, ANXA1, GPR119, GHSR, VIP, MAFA, EDN1, CDK16, FAM3B, MC4R, RAB11FIP5, CARTPT,
SNX19, CYB5R4, EIF2AK3, SLC18A2, PCLO, PTPRN, HTT, CRHR1, GHRHR, CAMK2G, TACR2, GHRH, EXOC3L1, CPLX1, STXBP3, RAB1A, SMAD2, GAL, ACVR2B, SLC30A8, IL1RN, CACNA1C, EDN3, NPFF, VGF,
LTBP4, GHRL, RIMS2, MMP7, IL6, UBE2Q1, CPLX3, AQP1
